GO term: antioxidant activity
Species: Schizosaccharomyces pombe
Database: Gene Ontology annotations
Description: Inhibition of the reactions brought about by dioxygen (O2) or peroxides. Usually the antioxidant is effective because it can itself be more easily oxidized than the substance protected. The term is often applied to components that can trap free radicals, thereby breaking the chain reaction that normally leads to extensive biological damage.
Identifier: GO:0016209
Parent terms: is a molecular_function
Child terms with annotated genes: glutathione-disulfide reductase (NADPH) activity (1); peroxidase activity (7); superoxide dismutase activity (4); thioredoxin-disulfide reductase (NADPH) activity (1); sulfiredoxin activity (1); glutathione dehydrogenase (ascorbate) activity (1)
Aspect: molecular function
Evidence codes: IDA direct assay; IEA electronic annotation

Genes annotated directly (4):
- trx1 (thioredoxin Trx1): enables, IDA PMID:17409354
- tpx1 (thioredoxin peroxidase Tpx1): enables, IEA
- bcp1 (thioredoxin peroxidase): enables, IEA
- but1 (thioredoxin family protein But1): enables, IEA

Further genes annotated to more specific terms (12):
ctt1, gpx1, gst3, gst4, pgr1, pmp20, sod1, sod2, SPOM_SPBC16A3.14, SPOM_SPBC3H7.04, srx1, trr1
